# protein domain specific binding (GO:0019904) (part 1 of 2)

Organism: Homo sapiens
Source: miEAA, GO Annotations indirect mature

microRNAs (1706):
hsa-miR-320b, hsa-miR-6716-5p, hsa-miR-6081, hsa-miR-4766-5p, hsa-miR-431-5p, hsa-miR-25-5p, hsa-miR-6879-3p, hsa-miR-3162-5p, hsa-miR-3160-3p, hsa-miR-3154, hsa-let-7a-5p, hsa-miR-8089, hsa-miR-548au-5p, hsa-miR-548av-5p, hsa-miR-4487, hsa-miR-3689f, hsa-miR-4299, hsa-miR-548an, hsa-miR-3140-5p, hsa-miR-370-3p, hsa-miR-4653-3p, hsa-miR-6847-5p, hsa-miR-3668, hsa-miR-6834-3p, hsa-miR-4762-5p,
hsa-miR-92a-1-5p, hsa-miR-3908, hsa-miR-130b-5p, hsa-miR-548h-3p, hsa-miR-6836-3p, hsa-miR-3189-3p, hsa-miR-212-3p, hsa-miR-6783-5p, hsa-miR-1249-5p, hsa-miR-4684-3p, hsa-let-7f-1-3p, hsa-miR-6805-3p, hsa-miR-520g-3p, hsa-miR-1185-2-3p, hsa-miR-5680, hsa-miR-3190-3p, hsa-miR-1245a, hsa-miR-129-1-3p, hsa-miR-3667-5p, hsa-miR-4525, hsa-miR-122b-5p, hsa-miR-6715b-3p, hsa-miR-5011-5p, hsa-miR-330-5p, hsa-miR-875-3p,
hsa-miR-4725-3p, hsa-miR-3620-5p, hsa-miR-451a, hsa-miR-6752-5p, hsa-miR-1305, hsa-miR-3661, hsa-miR-6760-5p, hsa-miR-3935, hsa-miR-6132, hsa-miR-5193, hsa-miR-6751-5p, hsa-miR-7850-5p, hsa-miR-100-5p, hsa-miR-6739-5p, hsa-miR-4434, hsa-let-7c-5p, hsa-miR-4753-3p, hsa-miR-4742-5p, hsa-miR-376c-5p, hsa-miR-4329, hsa-miR-4639-3p, hsa-miR-532-5p, hsa-miR-769-3p, hsa-miR-107, hsa-miR-92a-2-5p,
hsa-miR-1294, hsa-miR-4286, hsa-miR-4499, hsa-miR-6832-5p, hsa-miR-378f, hsa-miR-1291, hsa-miR-379-5p, hsa-miR-6734-3p, hsa-miR-3123, hsa-miR-10b-3p, hsa-miR-3196, hsa-miR-6133, hsa-miR-509-5p, hsa-miR-5002-3p, hsa-miR-518d-5p, hsa-miR-3135b, hsa-miR-4768-3p, hsa-miR-548s, hsa-miR-6827-5p, hsa-miR-6771-5p, hsa-miR-4686, hsa-miR-631, hsa-miR-4704-3p, hsa-miR-4747-5p, hsa-miR-4692,
hsa-miR-7159-3p, hsa-miR-548ak, hsa-miR-4310, hsa-miR-7-5p, hsa-miR-579-3p, hsa-miR-4433b-3p, hsa-miR-7162-3p, hsa-miR-296-5p, hsa-miR-4445-5p, hsa-miR-3671, hsa-miR-6124, hsa-miR-4682, hsa-miR-8485, hsa-miR-6756-3p, hsa-miR-4423-5p, hsa-miR-548y, hsa-miR-4775, hsa-miR-8056, hsa-miR-4482-5p, hsa-miR-199b-5p, hsa-miR-7112-3p, hsa-miR-8073, hsa-miR-4507, hsa-miR-5703, hsa-miR-548aj-5p,
hsa-miR-2681-5p, hsa-miR-4296, hsa-miR-4668-5p, hsa-miR-4424, hsa-miR-7854-3p, hsa-miR-130a-3p, hsa-miR-4762-3p, hsa-miR-664a-5p, hsa-miR-3617-5p, hsa-miR-508-5p, hsa-miR-3714, hsa-miR-3180-3p, hsa-miR-15b-3p, hsa-miR-548w, hsa-miR-181c-5p, hsa-miR-6867-5p, hsa-miR-6893-5p, hsa-miR-1260b, hsa-miR-378g, hsa-miR-3192-5p, hsa-miR-548j-5p, hsa-miR-3622b-3p, hsa-miR-4699-3p, hsa-miR-1184, hsa-miR-6825-5p,
hsa-miR-125a-5p, hsa-miR-6813-5p, hsa-miR-499b-5p, hsa-miR-548ap-5p, hsa-miR-6842-5p, hsa-miR-6764-5p, hsa-miR-6077, hsa-miR-148a-3p, hsa-miR-4500, hsa-miR-615-5p, hsa-miR-2054, hsa-miR-6090, hsa-miR-6829-3p, hsa-miR-6127, hsa-miR-4735-3p, hsa-miR-4452, hsa-miR-548aq-5p, hsa-miR-211-3p, hsa-miR-363-3p, hsa-miR-4498, hsa-miR-6830-3p, hsa-miR-5093, hsa-miR-942-5p, hsa-miR-1273h-5p, hsa-miR-4698,
hsa-miR-195-3p, hsa-miR-3184-5p, hsa-miR-1252-3p, hsa-miR-4463, hsa-miR-144-3p, hsa-miR-4676-5p, hsa-miR-6769b-3p, hsa-miR-4717-3p, hsa-miR-208b-3p, hsa-miR-6789-5p, hsa-miR-3924, hsa-miR-4488, hsa-miR-4518, hsa-miR-559, hsa-miR-143-3p, hsa-miR-6804-5p, hsa-miR-6763-3p, hsa-miR-194-5p, hsa-miR-520a-3p, hsa-miR-6793-5p, hsa-miR-4789-5p, hsa-miR-4477a, hsa-miR-1297, hsa-miR-4540, hsa-miR-505-3p,
hsa-miR-1910-5p, hsa-miR-542-3p, hsa-miR-619-3p, hsa-miR-6130, hsa-miR-6844, hsa-miR-1248, hsa-miR-186-3p, hsa-miR-4693-3p, hsa-miR-548ac, hsa-miR-1295b-5p, hsa-miR-3658, hsa-miR-99b-5p, hsa-miR-5191, hsa-miR-31-5p, hsa-miR-1228-5p, hsa-miR-4504, hsa-miR-1911-3p, hsa-miR-4457, hsa-miR-622, hsa-miR-6883-5p, hsa-miR-6816-3p, hsa-miR-1237-3p, hsa-miR-152-5p, hsa-miR-935, hsa-miR-302e,
hsa-miR-6845-3p, hsa-miR-647, hsa-miR-3117-5p, hsa-miR-5702, hsa-miR-6736-3p, hsa-miR-18a-5p, hsa-miR-6515-5p, hsa-miR-152-3p, hsa-miR-6770-3p, hsa-miR-6758-5p, hsa-miR-3180, hsa-miR-548bb-5p, hsa-miR-7157-5p, hsa-miR-4533, hsa-miR-3187-3p, hsa-miR-6768-3p, hsa-miR-30c-5p, hsa-miR-641, hsa-miR-203a-3p, hsa-miR-218-5p, hsa-miR-3651, hsa-miR-378c, hsa-miR-4506, hsa-let-7g-5p, hsa-miR-4664-5p,
hsa-miR-4728-3p, hsa-miR-6079, hsa-miR-550a-5p, hsa-miR-6805-5p, hsa-miR-21-3p, hsa-miR-6739-3p, hsa-miR-888-3p, hsa-miR-3689b-3p, hsa-miR-302b-5p, hsa-miR-650, hsa-miR-550b-3p, hsa-miR-6775-3p, hsa-miR-5001-3p, hsa-miR-4764-3p, hsa-miR-597-3p, hsa-miR-608, hsa-miR-6882-3p, hsa-miR-2110, hsa-miR-6793-3p, hsa-miR-6750-3p, hsa-miR-378b, hsa-miR-5699-3p, hsa-miR-3177-5p, hsa-miR-5591-3p, hsa-miR-6732-3p,
hsa-miR-320c, hsa-miR-3124-3p, hsa-miR-4714-3p, hsa-miR-449b-5p, hsa-miR-5587-3p, hsa-miR-3665, hsa-miR-4524b-5p, hsa-miR-204-5p, hsa-miR-656-3p, hsa-miR-3648, hsa-miR-4421, hsa-miR-4300, hsa-miR-1343-3p, hsa-miR-4429, hsa-miR-4778-3p, hsa-miR-4707-3p, hsa-miR-1277-5p, hsa-miR-613, hsa-miR-33a-5p, hsa-miR-526b-5p, hsa-miR-4306, hsa-miR-764, hsa-miR-196a-5p, hsa-miR-466, hsa-miR-27b-5p,
hsa-miR-802, hsa-miR-4679, hsa-miR-4428, hsa-miR-3619-5p, hsa-miR-3160-5p, hsa-miR-380-3p, hsa-miR-6720-5p, hsa-miR-541-3p, hsa-miR-558, hsa-miR-8077, hsa-miR-4471, hsa-miR-6076, hsa-miR-532-3p, hsa-miR-6835-5p, hsa-miR-4753-5p, hsa-miR-4797-5p, hsa-miR-188-3p, hsa-miR-4722-3p, hsa-miR-5187-3p, hsa-miR-545-5p, hsa-miR-365b-5p, hsa-miR-921, hsa-miR-135a-3p, hsa-miR-6889-3p, hsa-miR-6824-3p,
hsa-miR-4770, hsa-miR-4267, hsa-miR-671-5p, hsa-miR-423-3p, hsa-miR-148b-3p, hsa-miR-3622a-3p, hsa-miR-3614-5p, hsa-miR-6165, hsa-miR-4255, hsa-miR-3691-3p, hsa-miR-6864-5p, hsa-miR-101-3p, hsa-miR-500a-3p, hsa-miR-523-5p, hsa-miR-106b-3p, hsa-miR-877-5p, hsa-miR-2392, hsa-miR-219a-2-3p, hsa-miR-7977, hsa-miR-4755-3p, hsa-miR-4748, hsa-miR-5589-3p, hsa-miR-1255b-2-3p, hsa-miR-1250-3p, hsa-miR-376a-5p,
hsa-miR-4733-3p, hsa-miR-1827, hsa-miR-4667-5p, hsa-miR-1285-3p, hsa-miR-8066, hsa-miR-1200, hsa-miR-4795-3p, hsa-miR-432-5p, hsa-miR-6871-3p, hsa-miR-657, hsa-miR-4666a-3p, hsa-miR-23a-5p, hsa-miR-492, hsa-miR-4277, hsa-miR-4534, hsa-miR-4731-3p, hsa-miR-3689c, hsa-miR-499b-3p, hsa-miR-4436b-5p, hsa-miR-20b-5p, hsa-miR-4765, hsa-miR-548ap-3p, hsa-miR-660-3p, hsa-miR-6513-3p, hsa-miR-6865-5p,
hsa-miR-6073, hsa-miR-646, hsa-miR-24-3p, hsa-miR-4643, hsa-miR-6833-3p, hsa-miR-5787, hsa-miR-361-5p, hsa-miR-3126-3p, hsa-miR-1227-5p, hsa-miR-4294, hsa-miR-374b-5p, hsa-miR-922, hsa-miR-3187-5p, hsa-miR-5094, hsa-miR-1178-5p, hsa-miR-623, hsa-miR-451b, hsa-miR-4669, hsa-miR-711, hsa-miR-6854-3p, hsa-miR-1226-3p, hsa-miR-19b-3p, hsa-miR-1246, hsa-miR-383-3p, hsa-miR-153-5p,
hsa-miR-4772-3p, hsa-miR-6802-5p, hsa-miR-6773-3p, hsa-miR-605-5p, hsa-miR-8055, hsa-miR-193a-3p, hsa-miR-2909, hsa-miR-9-5p, hsa-miR-411-5p, hsa-miR-603, hsa-miR-644a, hsa-miR-598-3p, hsa-miR-8084, hsa-miR-4671-3p, hsa-miR-374c-5p, hsa-miR-365a-5p, hsa-miR-593-3p, hsa-miR-3156-3p, hsa-miR-6885-5p, hsa-miR-1281, hsa-miR-6727-3p, hsa-miR-552-5p, hsa-miR-5687, hsa-miR-548aw, hsa-miR-885-5p,
hsa-miR-6814-5p, hsa-miR-155-5p, hsa-miR-4649-3p, hsa-miR-1271-3p, hsa-miR-6089, hsa-miR-4324, hsa-miR-941, hsa-miR-708-5p, hsa-miR-580-3p, hsa-miR-3674, hsa-miR-6783-3p, hsa-miR-4684-5p, hsa-miR-551b-5p, hsa-miR-665, hsa-miR-200b-3p, hsa-miR-3912-3p, hsa-miR-499a-3p, hsa-miR-5195-5p, hsa-miR-7114-3p, hsa-miR-624-3p, hsa-miR-8085, hsa-miR-301a-3p, hsa-miR-497-3p, hsa-miR-548b-5p, hsa-miR-1976,
hsa-miR-412-3p, hsa-miR-502-5p, hsa-miR-6784-5p, hsa-miR-1229-5p, hsa-miR-4493, hsa-miR-7157-3p, hsa-miR-6501-3p, hsa-miR-379-3p, hsa-miR-5001-5p, hsa-miR-139-3p, hsa-miR-6826-5p, hsa-miR-3943, hsa-miR-146a-5p, hsa-miR-4446-3p, hsa-miR-367-5p, hsa-let-7b-3p, hsa-miR-6778-5p, hsa-miR-4793-3p, hsa-miR-6515-3p, hsa-miR-3660, hsa-miR-6788-5p, hsa-miR-29c-5p, hsa-miR-6860, hsa-miR-3934-5p, hsa-miR-6126,
hsa-miR-761, hsa-miR-32-5p, hsa-miR-4685-3p, hsa-miR-3120-3p, hsa-miR-4485-5p, hsa-miR-485-5p, hsa-miR-1237-5p, hsa-miR-576-3p, hsa-miR-1914-5p, hsa-miR-218-2-3p, hsa-miR-519d-3p, hsa-miR-3065-3p, hsa-miR-3163, hsa-miR-302d-3p, hsa-miR-548ay-5p, hsa-miR-378a-3p, hsa-miR-6074, hsa-miR-4663, hsa-miR-3689b-5p, hsa-miR-24-2-5p, hsa-miR-6848-5p, hsa-miR-6797-5p, hsa-miR-329-3p, hsa-miR-375-3p, hsa-miR-6817-3p,
hsa-miR-490-3p, hsa-miR-4688, hsa-miR-524-5p, hsa-miR-205-5p, hsa-miR-298, hsa-miR-3130-5p, hsa-miR-3137, hsa-miR-618, hsa-miR-1910-3p, hsa-miR-8071, hsa-miR-939-3p, hsa-miR-3973, hsa-miR-3611, hsa-miR-3613-5p, hsa-miR-362-5p, hsa-miR-548h-5p, hsa-miR-34a-3p, hsa-miR-221-3p, hsa-miR-637, hsa-miR-212-5p, hsa-miR-3144-5p, hsa-miR-758-3p, hsa-miR-4786-3p, hsa-miR-4514, hsa-miR-3183,
hsa-miR-6891-5p, hsa-miR-1304-5p, hsa-miR-525-3p, hsa-miR-6807-5p, hsa-miR-337-3p, hsa-miR-1224-3p, hsa-miR-520c-5p, hsa-miR-4745-5p, hsa-miR-134-5p, hsa-miR-128-1-5p, hsa-miR-4474-5p, hsa-miR-6894-3p, hsa-miR-4484, hsa-miR-4719, hsa-miR-187-5p, hsa-miR-548ad-3p, hsa-miR-569, hsa-miR-23b-3p, hsa-miR-940, hsa-miR-3929, hsa-miR-373-5p, hsa-miR-6854-5p, hsa-miR-4746-3p, hsa-miR-16-5p, hsa-miR-571,
hsa-miR-4662a-5p, hsa-miR-3064-5p, hsa-miR-744-3p, hsa-miR-655-3p, hsa-miR-3686, hsa-miR-6514-3p, hsa-miR-6821-3p, hsa-miR-5701, hsa-miR-6892-3p, hsa-miR-129-5p, hsa-miR-3622b-5p, hsa-miR-1266-5p, hsa-miR-9500, hsa-miR-6779-3p, hsa-miR-489-3p, hsa-miR-3136-3p, hsa-miR-5088-5p, hsa-miR-6797-3p, hsa-miR-3689a-5p, hsa-miR-153-3p, hsa-miR-30c-1-3p, hsa-miR-28-3p, hsa-miR-668-3p, hsa-miR-6882-5p, hsa-miR-518f-5p,
hsa-miR-606, hsa-miR-496, hsa-miR-382-5p, hsa-miR-3116, hsa-miR-8068, hsa-miR-3198, hsa-miR-548f-5p, hsa-miR-345-3p, hsa-miR-6732-5p, hsa-miR-4674, hsa-miR-642b-5p, hsa-miR-625-3p, hsa-miR-338-3p, hsa-miR-198, hsa-miR-190a-3p, hsa-miR-154-5p, hsa-miR-4651, hsa-miR-6785-5p, hsa-miR-5683, hsa-miR-636, hsa-miR-340-5p, hsa-miR-6750-5p, hsa-miR-488-3p, hsa-miR-5689, hsa-miR-122-5p,
hsa-miR-4495, hsa-miR-3652, hsa-miR-208a-5p, hsa-miR-3171, hsa-miR-4712-3p, hsa-miR-4278, hsa-miR-8069, hsa-miR-3186-3p, hsa-miR-5189-5p, hsa-miR-29a-5p, hsa-miR-4257, hsa-miR-142-3p, hsa-miR-3688-5p, hsa-miR-4736, hsa-miR-6731-5p, hsa-miR-6734-5p, hsa-miR-5704, hsa-miR-6868-5p, hsa-miR-6744-5p, hsa-miR-3944-5p, hsa-miR-545-3p, hsa-miR-5088-3p, hsa-miR-1972, hsa-miR-4464, hsa-miR-1267,
hsa-miR-4316, hsa-miR-16-1-3p, hsa-miR-5591-5p, hsa-miR-2116-3p, hsa-miR-663a, hsa-miR-4308, hsa-miR-548aj-3p, hsa-miR-203b-3p, hsa-miR-4657, hsa-miR-539-5p, hsa-miR-181b-5p, hsa-miR-3916, hsa-miR-6747-3p, hsa-miR-6800-5p, hsa-miR-4465, hsa-miR-17-3p, hsa-miR-4739, hsa-miR-6794-5p, hsa-miR-6835-3p, hsa-miR-488-5p, hsa-miR-3138, hsa-miR-4707-5p, hsa-miR-302a-3p, hsa-miR-30b-3p, hsa-miR-370-5p,
hsa-miR-3145-5p, hsa-miR-518c-5p, hsa-miR-5590-5p, hsa-miR-548t-5p, hsa-miR-100-3p, hsa-miR-5192, hsa-miR-4466, hsa-miR-583, hsa-miR-943, hsa-miR-548ae-5p, hsa-miR-6838-5p, hsa-miR-23b-5p, hsa-miR-191-5p, hsa-miR-125b-2-3p, hsa-miR-128-3p, hsa-miR-6502-3p, hsa-miR-548ao-3p, hsa-miR-6755-5p, hsa-miR-1288-5p, hsa-miR-1183, hsa-miR-4800-5p, hsa-miR-891a-3p, hsa-miR-515-3p, hsa-miR-6880-5p, hsa-miR-423-5p,
hsa-miR-8067, hsa-miR-223-3p, hsa-miR-3910, hsa-miR-1284, hsa-miR-548at-5p, hsa-miR-548a-5p, hsa-miR-129-2-3p, hsa-miR-6737-3p, hsa-miR-544a, hsa-let-7a-3p, hsa-miR-222-5p, hsa-miR-302d-5p, hsa-miR-4701-5p, hsa-miR-519c-5p, hsa-miR-1275, hsa-let-7g-3p, hsa-miR-6781-5p, hsa-miR-4455, hsa-let-7d-5p, hsa-miR-6715b-5p, hsa-miR-5194, hsa-miR-4717-5p, hsa-miR-4773, hsa-miR-124-5p, hsa-miR-548j-3p,
hsa-miR-4687-5p, hsa-miR-1276, hsa-miR-6836-5p, hsa-miR-520d-5p, hsa-miR-548f-3p, hsa-miR-372-5p, hsa-miR-4670-3p, hsa-miR-6508-5p, hsa-miR-7152-3p, hsa-miR-33a-3p, hsa-miR-1287-5p, hsa-miR-6806-5p, hsa-miR-3688-3p, hsa-miR-6792-3p, hsa-miR-299-5p, hsa-miR-29c-3p, hsa-miR-3612, hsa-miR-199a-5p, hsa-miR-3155b, hsa-miR-1193, hsa-miR-548ad-5p, hsa-miR-27a-3p, hsa-miR-4790-3p, hsa-miR-142-5p, hsa-miR-6780a-5p,
hsa-miR-6795-3p, hsa-miR-4422, hsa-miR-4715-3p, hsa-miR-185-3p, hsa-miR-944, hsa-miR-4252, hsa-miR-6134, hsa-miR-506-5p, hsa-miR-6083, hsa-miR-6841-5p, hsa-miR-7111-5p, hsa-miR-6784-3p, hsa-miR-4722-5p, hsa-miR-891b, hsa-miR-6735-3p, hsa-miR-5582-5p, hsa-miR-369-3p, hsa-miR-17-5p, hsa-miR-4520-3p, hsa-miR-589-5p, hsa-miR-4716-3p, hsa-miR-516a-5p, hsa-miR-1227-3p, hsa-miR-5682, hsa-miR-6742-3p,
hsa-miR-126-5p, hsa-miR-127-5p, hsa-miR-548m, hsa-miR-1255a, hsa-miR-3927-3p, hsa-miR-766-3p, hsa-miR-5579-5p, hsa-miR-1304-3p, hsa-miR-4307, hsa-miR-1233-3p, hsa-miR-520b-3p, hsa-miR-6893-3p, hsa-miR-2681-3p, hsa-miR-6761-5p, hsa-miR-6856-5p, hsa-miR-3663-5p, hsa-miR-5681b, hsa-miR-1182, hsa-miR-4697-3p, hsa-miR-520h, hsa-miR-3606-3p, hsa-miR-4470, hsa-miR-3199, hsa-miR-2277-3p, hsa-miR-3130-3p,
hsa-miR-1257, hsa-miR-4752, hsa-miR-7110-5p, hsa-miR-660-5p, hsa-miR-3689a-3p, hsa-miR-4638-3p, hsa-miR-4253, hsa-miR-3670, hsa-miR-5571-5p, hsa-miR-548o-5p, hsa-miR-371a-5p, hsa-miR-548v, hsa-miR-6501-5p, hsa-miR-214-5p, hsa-miR-3190-5p, hsa-miR-376b-5p, hsa-miR-4724-5p, hsa-miR-6752-3p, hsa-miR-548o-3p, hsa-miR-6810-5p, hsa-miR-6865-3p, hsa-miR-6869-3p, hsa-miR-548ah-5p, hsa-miR-4435, hsa-miR-6754-3p,
hsa-miR-7852-3p, hsa-miR-363-5p, hsa-miR-759, hsa-miR-6833-5p, hsa-miR-1225-5p, hsa-miR-6511a-5p, hsa-miR-449b-3p, hsa-miR-664b-3p, hsa-miR-654-5p, hsa-miR-664a-3p, hsa-miR-144-5p, hsa-miR-1825, hsa-miR-181a-5p, hsa-miR-4787-5p, hsa-miR-6821-5p, hsa-miR-4767, hsa-miR-204-3p, hsa-miR-490-5p, hsa-miR-362-3p, hsa-miR-26b-5p, hsa-miR-519b-5p, hsa-miR-4776-3p, hsa-miR-4711-3p, hsa-miR-548x-3p, hsa-miR-6811-3p,
hsa-miR-15a-5p, hsa-miR-526b-3p, hsa-miR-3666, hsa-miR-6757-5p, hsa-miR-6828-3p, hsa-miR-381-3p, hsa-miR-7158-3p, hsa-miR-548am-5p, hsa-miR-3655, hsa-miR-519c-3p, hsa-miR-548am-3p, hsa-miR-96-5p, hsa-miR-4524a-5p, hsa-miR-378d, hsa-miR-548at-3p, hsa-miR-1909-3p, hsa-miR-494-3p, hsa-miR-6832-3p, hsa-miR-5189-3p, hsa-miR-6721-5p, hsa-miR-484, hsa-miR-4482-3p, hsa-miR-6807-3p, hsa-miR-1247-3p, hsa-miR-518e-5p,
hsa-miR-5582-3p, hsa-miR-3149, hsa-miR-221-5p, hsa-miR-2276-3p, hsa-miR-95-5p, hsa-miR-3173-5p, hsa-miR-548as-5p, hsa-miR-3140-3p, hsa-miR-335-3p, hsa-miR-877-3p, hsa-miR-500b-3p, hsa-miR-642b-3p, hsa-miR-6512-5p, hsa-miR-4264, hsa-miR-9-3p, hsa-miR-522-3p, hsa-miR-3136-5p, hsa-miR-326, hsa-miR-4756-3p, hsa-miR-503-3p, hsa-miR-3616-3p, hsa-miR-4489, hsa-miR-3920, hsa-miR-15b-5p, hsa-miR-183-3p
